neuronal action potential propagation
Danio rerio, Gene Ontology annotations

The propagation of an action potential along an axon, away from the soma.

Identifier: GO:0019227
Parent terms: is a nervous system process; is a action potential propagation; part of transmission of nerve impulse
Aspect: biological process
Evidence codes: IMP mutant phenotype

Genes annotated directly (2):
- depdc5 (DEP domain containing 5, GATOR1 subcomplex subunit): acts upstream of or within, IMP PMID:34747399
- sv2a (synaptic vesicle glycoprotein 2A): acts upstream of or within, IMP PMID:35686059
